Gene set: regulation of axon regeneration (GO:0048679)
Species: Caenorhabditis elegans
Database: WormEnrichr library GO Biological Process 2018
Set type: genes annotated to a Gene Ontology biological process

Genes (14):
egl-30, emb-9, jnk-1, mlk-1, faah-1, svh-2, ddr-1, shc-1, pxn-2, goa-1, egl-8, fsn-1, rpm-1, efa-6
